Gene set: Ganglioside GQ1c (d18:0/18:1(11Z))
Species: Homo sapiens
Database: Harmonizome dataset HMDB Metabolites of Enzymes
Link: http://www.hmdb.ca/metabolites/HMDB11936
Set type: metabolite
Association: protein-metabolite associations by manual literature curation
Measurement: association by literature curation

Genes (39):
B3GALT5, B3GNT5, CD1A, CD1B, CD1C, CD1D, CD1E, CPTP, GBA2, GBGT1, GLTP, GLTPD2, GM2A, GPAA1, LBP, NPC2, PIGA, PIGB, PIGC, PIGF, PIGG, PIGH, PIGK, PIGL, PIGM,
PIGN, PIGO, PIGP, PIGQ, PIGS, PIGT, PIGU, PIGV, PIGW, PIGX, PIGY, PIGZ, PLEKHA8, PLEKHA8P1
